Set: resveratrol
Species: Homo sapiens
Database: Harmonizome dataset CTD Gene-Chemical Interactions
Link: http://ctdbase.org/detail.go?type=chem&acc=C059514
Set type: chemical
Association: gene-chemical associations by manual literature curation
Measurement: association by literature curation

Genes (791):
EIF4E, GLI1, GH1, BCR, MAPK8, CDC27, CIT, MAPK3, CAMK2A, CAV1, SOCS3, GSK3B, FGD4, GJA1, BET1, IL2, PIK3CB, TNFRSF10A, AHRR, PDX1, NRF1, MTOR, TSHB, GRIN1, PON1,
PLCD1, AHCY, CYP1A1, CHUK, PGR, CXCL1, STIP1, PNPLA2, DHX38, IL12B, MALAT1, JAK1, PLAT, IL13, AR, NR1I2, FGF2, PNPO, SARM1, ROCK1, FXN, SMAD3, GPX1, IL9, NOTCH1,
TFAP2C, IL2RA, DSG1, UBE2L3, CCL3, BRCA1, CCKAR, WNT2, RPS6KA1, CASP9, ASS1, PXDN, CASP3, KLF2, TF, PDK1, DES, GYS2, DIO2, EGFR, UGT2B7, GSTK1, CASP10, ABCG1, AKT1,
ITGAM, HPRT1, GCLC, NQO2, NAIP, CXCL8, APOA1, CCND1, ACP5, DLG4, PDPK1, KLK2, ABCC2, MYOD1, HDAC1, IGFBP4, SMN2, VCL, BIRC2, SMO, ALDH1A1, PRKAA1, ANXA2, CYCS, CPT1A,
RELA, EIF2S1, SHC1, UQCRC1, CCR6, PDGFRB, EEF2, TRPC5, ARG2, FADD, TH, SNAI2, TNFRSF10B, MYBBP1A, UGT1A8, BCL2L11, HIF1A, RPTOR, MT-CO2, SPP1, CAV3, GRIA1, ATF2, EEF2K, GYPA,
FSHB, TXN, PAX8, GCK, RPS3A, GLUL, ESR1, HRAS, NANOG, ID1, NOX4, HNF4A, SULT1A3, MAT2B, CDKN1A, ADIPOQ, KAT2B, TPI1, KLF11, MFGE8, DAG1, LHB, MAP3K5, PRDX6, IGF1,
ESRRA, CD36, PTEN, PBK, FLT1, HSF1, PTGES2, ABL1, ATF6, PPARA, LMNB1, TNS1, LEP, CD14, SREBF1, CDK5, CXCL10, PPP1R1B, GSK3A, SYK, EDN1, SPTAN1, MMUT, MSI1, TGFBR2,
DSTN, PGAM1, ACE, UCP3, PPP2R5A, SUMO1, GPT, NMNAT1, IL12A, GADD45A, ATP2A2, CD40, IDO1, ADAM10, SMAD2, GDNF, PMAIP1, IL1RN, SULT4A1, NOX3, GSR, CAMP, STAT3, ENDOG, IL4,
MAP2K1, SYP, DCTN1, TNFRSF11A, CX3CL1, NFE2L1, ACTA2, ATG5, NDUFS3, ZEB1, LRRFIP1, MT-ND1, PTGS2, PRKCB, CSF1R, GIT2, SELL, PAK1, CALR, RUNX2, TXNRD1, CXCL2, SLC2A4, CTNND1, ITGB1,
EP300, ATXN3, PPARGC1A, KEAP1, SIRT5, TGFA, MMP7, CDC25B, TLR5, TP53, NPPB, EIF4G2, ARG1, ACACA, MMP1, MTNR1A, ADAM9, PELP1, AGT, COL3A1, SDHA, MFN2, CD40LG, CCL5, MUC5AC,
SERPINB5, GAB1, CCL20, CYP2C9, ANXA3, STMN1, HSPB1, MECP2, MPRIP, TLR2, MMP3, TNF, ALPL, IL10, BMP7, KLF4, RCOR1, MPO, APOB, TCF4, ITGAV, CDC25C, NAMPT, ATF1, ITGA1,
SKP2, SESN2, PRKN, UGT1A10, AP3D1, APP, F3, TRAF2, TYR, ACHE, PLEK, PDIA3, POU5F1, NR3C1, TXNIP, SIRT2, MMP9, SPHK1, CYP27A1, CCK, MYD88, PRF1, CYP2E1, HSD11B1, PCK1,
SOD2, SRPK1, OLR1, BIRC3, GLB1, CYP1A2, SMAD9, CDH1, ATR, TNFRSF1B, RIPK1, DUSP3, DAPK1, CCND3, CD4, NDUFS1, DIABLO, NCOA2, HDAC2, WEE1, PDE5A, NR1H3, ABCC1, SREBF2, KCNH2,
APEX1, UBE4A, RPL19, IL1A, CDK1, ANXA5, LEPR, CASP12, TFAP2A, CCL1, UHRF1, ERBB2, SMAD1, SP3, VASP, MAPK14, SULT1A2, TNFSF11, SURF1, MAPT, VAPA, PPP2CB, PLCG1, ANXA11, TNFSF10,
NOS1, BCL2L2, KLRK1, SELE, ALB, MICA, SP100, MET, GRB2, TP63, DNMT3A, IRS1, STAR, CHRM1, TFRC, NFKBIA, ASCL1, RANBP3, PAPPA, GYS1, ICAM1, S100B, CYP19A1, PKP3, CCR2,
CAMK4, IL6, UQCRC2, ERN1, SNAI1, POU1F1, SULT1E1, CREB1, MAOB, TICAM1, BCL2, TRIM28, FYN, CCKBR, SNCA, MMP2, TP73, BAK1, CD8A, PRKD1, CSF3, MRE11, NEFH, ARRB2, CUL5,
ECE1, PYGO2, BID, CS, NBN, CCL11, IFNG, CYP11A1, MSR1, CCND2, AGTRAP, PLAU, CCNA2, VDR, BBC3, LHCGR, SULT1C2, PML, PFKM, GSN, SMAD7, NOX1, ARHGAP5, NCOA3, CCNB1,
RAF1, BAD, HGF, ULBP1, BCL6, PDK4, F8, TSC2, LPL, C5, EIF2AK3, PIAS3, MTA1, TNMD, NFKB1, IKBKB, ELAVL1, TGFBR1, CRP, CDKN1B, NCF1, DCT, NDUFA13, SLC22A6, ATM,
SP4, FABP4, KHDRBS1, TCF7L2, PIK3CA, IGF1R, KPNA2, ITGA2, MAPK9, SOS1, ARNT, CD44, ABCC5, RXRA, CDK2, ULBP2, MMP13, HSPA5, OGG1, AIFM1, PPP2CA, ABCA1, PIK3R1, CYP2D6, CASP4,
NOTCH2, PTPN1, NCOR2, IL18, MTNR1B, CFLAR, PDHA1, SOX9, TERF1, RAC1, DCX, BMP4, MGMT, SLC22A8, MAPK1, BMP2, NOS2, MYOG, CDK5R1, NES, EIF4EBP1, IL27, RAP2A, GRIN2B, FOXO3,
VDAC1, TP53BP2, ETV4, CASP8, AKT2, BUB1B, KRT20, TGFB1, MAT2A, CBR1, IGF2, TRPC6, ALOX12, CDK6, RASA2, HSPD1, UCP1, ITGA5, AXIN2, CHGA, SPARC, RPS6, CFTR, HMOX1, UGT1A1,
MAP1LC3B, EIF5A, WNT3A, SLC9A3, CD69, NFE2L3, RHOA, SQSTM1, CD86, HMGCR, XRCC1, CD3E, CANX, HSPA1A, IRF3, CD80, PPT1, TALDO1, BGLAP, IRS2, NDUFV1, STK11, FAS, VEGFA, KIF11,
BDNF, MCL1, EGLN1, PKM, TBK1, IRAK1, AGTR1, HMGB1, CASP1, CHAT, HAVCR1, CCNG1, PRL, ADORA2A, CSF2, FOXO4, NDUFV2, EEF1A2, BDKRB2, PECAM1, CYP1B1, BCL2L1, CYP17A1, CHEK1, EPO,
EIF4G1, MDM2, FASLG, TBXT, CTSD, SMC1A, DNMT1, ULBP3, P2RX4, NQO1, SCARB1, EGR1, PDCD4, DDIT3, WRN, ARAF, KL, CRIP1, CDK4, CREBBP, OPA1, JUN, PYGL, TOP2A, CHRM3,
FANCD2, AHR, IL17A, PPP1R12A, GLO1, UGT1A9, PLD1, NR1I3, HSPA9, TIMP1, MME, CYP7A1, BECN1, CHEK2, ALOX15, SRC, TPT1, AGER, IL5, CASP7, CCL2, ABCC8, UGT1A3, PCNA, SMAD5,
NPPA, DEPTOR, NOS3, CYP3A4, INS, BSG, CEBPG, MFN1, NRG1, SLC4A1, NFKBIB, G6PD, ALOX5, ADORA3, EGF, ABCC9, SERPINE1, FASN, CYP2C19, FN1, PRKCQ, SLC10A2, BAX, CHI3L1, MSRA,
CD209, DAXX, PI4K2B, CEBPB, RPS6KB1, ABCC4, CDKN2C, VIM, BIRC5, ERO1A, RECK, LDLR, REL, ADM, MAP2K5, COL2A1, CXCR3, CDH2, NKX2-1, ACACB, CCT2, CYBA, STAT6, PPARG, NDUFB8,
MYF5, SOD3, TNFRSF1A, CASP2, WNT5A, KLK3, NFE2L2, DNMT3B, BCL2A1, KIT, APAF1, PRKCI, EPHX1, PARP1, MBD2, SLC9A1, LIF, PLCB3, F2, SELP, ITGB3, GCH1, ABCB1, NCOA4, CCNE1,
KCNJ11, MAOA, BCHE, PPP1R2, ESR2, SP1, UCP2, CASP6, ABCC3, CAT, P2RX7, SDHB, PRKCA, ABCG2, ATF3, SOX2, E2F3, CDC42, GDF15, SCX, LIPE, LMNA, DMD, TIMM23, ATF4,
CHRNB1, INPP4A, FOXO1, FGF21, FOS, ITGB2, SIRT3, CD38, ADORA1, XIAP, MAP4, SIRT1, CYBB, IL1B, PTK2, COX4I1, ODC1, SLC5A1, JAK2, STAT1, RB1, CXCL12, REPS1, NGF, KDR,
PTGES, GFAP, PTGS1, ERCC1, GHRH, CEBPA, PDGFB, CSF1, SOD1, HES1, TSHR, CTNNB1, CEL, PSMB5, PSEN2, MSH6, VEGFB, INSR, CCAR2, PRDX2, RAD50, PTPN11, H2AX, TRAF6, VCAM1,
PIK3CG, PRKAA2, AMD1, RETN, ZMPSTE24, UGT1A7, HEXB, TNFRSF11B, MKI67, MYC, SULT1A1, MTPN, CDH5, FOXA1, SLC2A1, TLR4
